Organism: Homo sapiens
Source: Enrichr library DisGeNET
Set type: genes associated with a disease
Resource: https://www.disgenet.org

Genes (15):
- ALX1 (ALX homeobox 1)
- CHD7 (chromodomain helicase DNA binding protein 7)
- EVC2 (EvC ciliary complex subunit 2)
- COLEC10 (collectin subfamily member 10)
- SPECC1L (sperm antigen with calponin homology and coiled-coil domains 1 like)
- GRIP1 (glutamate receptor interacting protein 1)
- BMP4 (bone morphogenetic protein 4)
- PHF8 (PHD finger protein 8)
- FRAS1 (Fraser extracellular matrix complex subunit 1)
- TP63 (tumor protein p63)
- IRF6 (interferon regulatory factor 6)
- EVC (EvC ciliary complex subunit 1)
- RIPK4 (receptor interacting serine/threonine kinase 4)
- FREM2 (FRAS1 related extracellular matrix 2)
- NUCLEOLIN (nucleolin multifunctional protein)

Set: Cleft face
